GO term: positive regulation of caveolin-mediated endocytosis
Species: Sus scrofa
Database: Gene Ontology annotations
Description: Any process that activates or increases the frequency, rate or extent of caveolin-mediated endocytosis.
Identifier: GO:2001288
Synonyms: positive regulation of caveolae-dependent endocytosis; positive regulation of caveolae-mediated endocytosis; positive regulation of caveolin-dependent endocytosis
Parent terms: is a positive regulation of endocytosis; is a regulation of caveolin-mediated endocytosis
Regulates: positively regulates caveolin-mediated endocytosis
Aspect: biological process
Evidence codes: IEA electronic annotation

Genes annotated directly (1):
- CLN3 (CLN3 lysosomal/endosomal transmembrane protein, battenin): involved in, IEA
